Organism: Arabidopsis thaliana
Source: Gene Ontology annotations
Aspect: biological process
Evidence codes: IMP mutant phenotype

Genes annotated directly (1):
- AGO10 (Stabilizer of iron transporter SufD / Polynucleotidyl transferase): involved in, IMP PMID:18653559

GO term: somatic stem cell population maintenance
Any process by which an organism retains a population of somatic stem cells, undifferentiated cells in the embryo or adult which can undergo unlimited division and give rise to cell types of the body other than those of the germ-line.
Identifier: GO:0035019
Parent terms: is a stem cell population maintenance
